Organism: Homo sapiens
Source: ChEA3 tissue library, innate immunity
Content: genes co-expressed with the factor in samples of this tissue

Co-expressed genes (300):
RSF1, CADM2, RABGAP1, ZNF711, SLC8A2, LRCH2, TNKS, TOX3, SCN8A, PREPL, LRP6, KDM5B, SH3BGRL2, FAM184A, IRS1, YES1, FUBP3, SMC3, PCDH17, FAM168B, GREB1L, TRPC1, CCDC181, TCEAL7, MEX3B,
ARMH4, FBXO11, PARD3, RUFY3, AXIN2, ZMYM2, LSM14A, ELAVL3, FSTL5, EPHA4, PCDHA11, TP53BP1, PNN, OGA, YAP1, CDC42BPA, RBM24, PEG3, EPHA5, EN2, ZNF536, ARHGAP39, FAT3, WDR19, CDK5R1,
SCRN1, MAGI1, NBEA, SNAP91, NOL4, USP31, ESF1, WNK3, PAX3, DZIP1, CACHD1, CDR1, NCAM2, ZNF532, PPFIA3, YLPM1, FAT4, TMEM200C, PCDHA6, KCNT2, RFX3, LCA5, MAGI2, DACH1, ZNF608,
CASD1, NUCLEOLIN, FAM171B, HSPA12A, WLS, GRIA4, UBFD1, NOS1AP, SERINC1, TNRC6C, PAFAH1B1, PCDH7, ZMYND11, GLI3, KMT5B, SCN3A, DLG5, MID1, NSD3, JAM3, SMARCA1, KCNJ4, HMGN1, SAMD8, ZFYVE9,
FIGN, DTNA, PREX2, EPB41L4B, GPRASP2, PDZRN3, GNL1, HNRNPDL, KIF5C, RIMKLB, AASS, VANGL2, GRIA3, NYAP1, LIPG, ASXL3, RP3-403A15.5, ATRX, DLG3, HNRNPH3, MYEF2, WASF1, MLF1, SULT4A1, SOX9,
DLG2, DYNC1LI2, NINL, TJP1, XKR7, GRIA2, PRICKLE2, FNBP1L, SV2A, CASK, PAK3, ZDBF2, TMEM178B, LRRC4C, GPRASP1, ANKRD50, TSPYL4, TMEM47, CLIP3, NCKAP1, KIF21A, MARK1, PCDH10, PSD2, MSL1,
ABI2, IRX2, FAM171A1, NAP1L3, NRG3, SLC6A15, PPFIA2, CXADR, DNALI1, WNK2, KIF5A, AFDN, PTPN21, PLPPR4, MYH10, PHF21B, TEAD1, ZFHX4, WNT3, NOVA2, IRX5, NOVA1, MAP2, ARK2C, ARHGAP21,
MPDZ, MAGI3, ZIC3, PTPRD, CRISPLD1, PRKAA2, RCN2, SGCB, BSN, MATCAP2, HNRNPA2B1, NUDT3, MBOAT2, STOX2, NAP1L1, COL11A1, ARMCX4, PPP1R3C, SLAIN1, ADGRL3, SPTBN1, GOLGA6L9, RBFOX2, LRRC7, UBE3A,
HNRNPH1, CTNND2, MYO5B, TMEFF1, RALYL, ADGRV1, PGAP1, RP11-618P17.4, ADGRB3, MAP6, YWHAE, SOX11, NLGN4X, CHD3, TENM1, DPP10, EPHA7, SOCS7, FZD3, UNC119B, PNMA2, USP47, PPP1R9A, ZC3H13, MAP9,
TCAF1, TMTC2, RUNX1T1, ARHGAP12, DCLK1, ENAH, KIAA1549L, SYT11, UNC5D, KIDINS220, ANK2, RAB6B, KLHL23, SCN3B, PRKCI, TUSC3, DCLK2, SCHIP1, NLGN3, BICD1, SETBP1, WASF3, CFDP1, MAP1B, NUDT10,
CPE, KIF3A, GPM6B, MMP16, SERTAD4, CC2D2A, RP11-114H7.1, ARFGEF3, KIAA0408, CLVS2, CACNA2D1, ELAVL2, GRIN2B, CHL1, MAPK10, SYT13, ADGRL2, MN1, AKT3, NR2F2, SEMA6A, ROBO2, CADPS, SDK1, CXXC4,
PYGO1, SORBS1, DDAH1, TMEFF2, FLRT3, MORN4, RCOR2, ZIC1, MEGF10, DTX3, CSRNP3, SGCE, CDH2, LIFR, UBE2QL1, DCX, NMNAT2, KIF1A, RFX4, SRCIN1, CNTN1, GOLGA2P10, CDKL2, TTC3, GUCY1A2

Transcription factor: ZNF300 (zinc finger protein 300)
